positive regulation of protein import into nucleus
Canis lupus familiaris, Gene Ontology annotations

Any process that activates or increases the frequency, rate or extent of movement of proteins from the cytoplasm into the nucleus.

Identifier: GO:0042307
Synonyms: positive regulation of protein import into cell nucleus; positive regulation of protein transport from cytoplasm to nucleus; positive regulation of protein-nucleus import; up regulation of protein import into nucleus; up-regulation of protein import into nucleus; upregulation of protein import into nucleus
Parent terms: is a regulation of protein import into nucleus; is a positive regulation of nucleocytoplasmic transport; is a positive regulation of intracellular protein transport; is a positive regulation of protein localization to nucleus
Regulates: positively regulates protein import into nucleus
Aspect: biological process
Evidence codes: IEA electronic annotation; ISS sequence or structural similarity

Genes annotated directly (1):
- TGFB1 (transforming growth factor beta 1): involved in, IEA; ISS

Genes annotated directly: involved in, IEA (21):
BAG3 CDH1 CHP2 DMAP1 ECT2 EFCAB7 EP300 HCLS1 HDAC3 IPO5 LEP MAVS PIK3R2 PRKCD PRKD1 PTPN22 RBM22 TPR TRIM28 UBR5 ZPR1
